Organism: Homo sapiens
Source: Enrichr library DisGeNET
Set type: genes associated with a disease
Resource: https://www.disgenet.org

Genes (15):
BRAF, ERCC1, ERCC2, KLK3, KRAS, MMP21, MMP23A, MMP23B, MUC12, NRAS, PPP1R12A, SMAD4, TOP1, TYMS, XRCC1

Gene set: Stage III Colorectal Cancer
